Organism: Mus musculus
Source: Mouse Genome Informatics, Mammalian Phenotype annotations of single-gene genotypes

Genes whose perturbation gives this phenotype (2):
- Lipa (lipase A, lysosomal acid type): Lipa<tm1Hodu>/Lipa<tm1Hodu> PMID:14644759
- Thbs1 (thrombospondin 1): Thbs1<tm1Hyn>/Thbs1<tm1Hyn> PMID:9657149

Phenotype: increased club cell number
increased numbers of the rounded, club-shaped, nonciliated cells found between ciliated cells in bronchiolar epithelium
Identifier: MP:0005490
Synonyms: club cell hyperplasia; increased bronchiolar exocrine cell number; increased Clara cell number
Parent terms: is a abnormal club cell morphology
